Organism: Mus musculus
Source: miEAA, GO Annotations indirect mature

microRNAs (20):
mmu-miR-717, mmu-miR-1950, mmu-miR-125b-5p, mmu-miR-1896, mmu-miR-3473c, mmu-miR-3470b, mmu-miR-3087-3p, mmu-miR-425-5p, mmu-miR-679-5p, mmu-miR-148b-3p, mmu-miR-10b-5p, mmu-miR-1960, mmu-miR-362-3p, mmu-miR-329-3p, mmu-miR-466l-3p, mmu-miR-152-3p, mmu-miR-9-5p, mmu-miR-148a-3p, mmu-miR-10a-5p, mmu-miR-3097-3p

microRNA set: protein methyltransferase activity (GO:0008276)
